Psychomotor deterioration
Homo sapiens, DisGeNET, all sources

UMLS: C1836842
Class: Finding

Score 0.1 to 0.3 (13):
ATP6V1A, ATP6V1E1, ATRX, CLN3, HEXA, MECP2, KMT2A, PLP1, PPT1, SMC1A, ATP6V0A2, RRM2B, RNASEH1
